benzene-containing compound metabolic process (GO:0042537)
Mus musculus, miEAA, GO Annotations indirect mature

microRNAs (2):
- mmu-miR-471-3p
- mmu-miR-488-3p
